Tmprss13
Mus musculus, miEAA, miRTarBase mature

microRNAs (6):
- mmu-miR-466f-3p
- mmu-miR-466o-3p
- mmu-miR-466m-3p
- mmu-miR-466i-3p
- mmu-miR-362-3p
- mmu-miR-329-3p
